Organism: Homo sapiens
Source: Enrichr library Rummagene signatures
Set type: gene sets mined from supplementary tables of open-access papers
Resource: https://rummagene.com/

Labelled down (557):
ZNF532, EZH1, MSRB1, FYN, IDH1, PMAIP1, GOLGA4, SLC6A6, MSI2, ISG15, RAB34, P2RY2, LPAR2, FKBP1A, MTRF1, EMC1, TCN2, CNN2, CACYBP, TSPAN4, SLC38A12, SLC12A7, GADD45B, TPM1, CDC25B,
HIP1, AHNAK2, WDR53, CLDN4, ADA, DHRS4L2, SPATA7, GOLM1, DOCK9, ZNF316, KANSL3, SPC24, MTFR1L, CNOT7, TTC1, TPM3, RNPS1, ANXA8, PCGF2, BTF3, NDRG3, MXD3, NAAA, RPS20, NPHP3,
CLN5, TRIM32, MSRB3, CMTR2, TRRAP, CCDC47, ARMH3, VAMP8, TGOLN2, PHF20, RBBP4, ZFAND5, NFIC, IFI27L1, TGM2, MRPL43, AMN1, PAPOLA, LRRC28, MARF1, MGST1, ZFC3H1, GDI2, NUTF2, RBPJ,
CPSF7, TIMM10B, BANP, SHLD2, RPS19, AFTPH, ISCU, NKD2, CCSAP, NASP, SART3, EIF4G1, RPL23, BCR, MORN2, NCOA6, LRRCC1, TCEA1, AP1G2, NIPSNAP3B, NUP107, FLT3LG, ACOT2, DENND3, PTP4A3,
TBCB, NDUFC1, TRMT2A, SERGEF, CAPRIN1, CUTA, ZNF598, RAB1C, GALK2, SMARCAL1, NAF1, ADGRE5, FNDC3A, METTL26, TBC1D22A, COX14, ABLIM1, FXR1, NPTN, DDX19A, NOP16, ZNF585A, SLC44A2, ATXN1, AHRR,
NRP1, NAV1, ATG7, RAB1B, SECTM1, TCIRG1, PPP2R1B, AGER, SEC24B, SLC50A1, COPA, PDPR, USP53, FANCD2, CNOT8, CDK5RAP1, SMG8, MT2A, FADS2, USP21, CEP57L1, ELFN2, TMCC1, ZNF585B, GFM2,
ENY2, PDGFD, YY1AP1, HAUS3, CDC45, ITGB4, CIZ1, ZNF324, ATP6V1E2, DHRS4L1, PIGQ, PRIMPOL, KIFC1, DHRS4, DNAJB1, OSBPL2, RUFY2, USP45, THADA, GALM, BUB1, CEP112, UBE2E1, SEPHS1, ENTREP3,
HNRNPAB, HIVEP1, CD55, MAEA, NEDD4, RPS27L, PCDH1, MKRN3, KNL1, CHST12, CNFN, TAF6, DEPDC5, IFT81, PPME1, JADE1, INTS12, MOCS2, ARHGAP32, GLUL, VAMP7, NAA25, GPI, FZD10, MAP3K7CL,
CATSPER2, CDC50A, TRAF3IP2, SMIM12, HAP1, ARMC7, ZNF260, VPS35L, VEPH1, TEN1, YME1L1, RAB29, HORMAD1, PPP1R11, SVBP, RPS15, CDH13, DCUN1D1, MBD3, TPT1P8, SMAP1, HSH2D, TAF15, KIFBP, ACOT1,
PSMD4, FER, TOP3A, NUP85, COX7A2P2, INPPL1, SKIC3, DHDDS, P3H2, SORL1, PCGF3, CERT1, MT1X, SLC7A6, AP3M1, INTS14, FOXP1, STXBP5, L3MBTL2, EHMT1, TMEM106C, MAPK3, TACC1, NT5M, TMEM127,
DSN1, PPM1K, ADPRM, PRRC2B, KXD1, GPER1, PCTP, CHURC1, CAPN15, POLD1, MINDY2, GGACT, SERPINB6, LBR, PDLIM7, POGLUT2, GNPAT, ARHGEF16, SORT1, PHF23, CLINT1, PTK2, ARHGAP27, FBXO16, AHSA1,
MRPL49, ABI1, ELP3, NAA50, SH2B2, TMEM205, POFUT3, DIAPH1, NR3C1, AAAS, SPG21, P4HA2, GOSR2, HID1, PLS1, NONO, GLB1L2, DCAKD, PTCD1, COQ8A, CYB561, MARK2, UAP1, LHX6, NAXD,
SIL1, TSC22D1, MARCHF7, GPATCH2L, MTAP, TVP23C-CDRT4, AHCYL2, STOX1, ARFIP2, HES2, RRAGB, CD99, PFDN5, OASL, ACTR3B, KANK1, RENBP, CSNK1G2, CAMKK2, ISG20, PHLDA3, PDCD10, SMTN, DDAH2, RAP1BL,
MRPS7, YWHAB, FAM81A, EDAR, REST, PIH1D1, FA2H, SCIN, SERPINB8, ARHGEF2, CLTB, MAGI1, IFI27, RPL17, TVP23C, PSCA, ECPAS, PANK4, STXBP6, TPK1, STRIP2, POP5, TTLL4, LSM12, RSBN1,
IFT20, EDRF1, SUMO2, S100A13, ANXA8L1, ZCCHC10, KIAA0232, IL2RG, BCL7B, MBD1, AVL9, NUP98, CD63, APP, TAPBPL, PPCS, MND1, SGCE, RHOF, RECQL4, IQGAP1, PSD4, VRK2, APC, PKMYT1,
TP53INP2, RRBP1, CD276, DOHH, MSH5, ATXN7L3, ERAP1, PARN, RSKR, SORD, ASNSD1, SPOCK1, BABAM2, PPP6R2, GORASP1, CSPP1, METTL23, PDLIM2, NKIRAS2, PARP3, HGS, PTPRG, NFS1, ZNF385A, LMAN2L,
AHI1, PLIN3, ZNF322, SAP18, NEK6, DLG5, DCTPP1, GIPC1, PRDM2, ECHDC1, ZC3H12C, MYD88, ZCRB1, PAPLN, VDAC2, UBC, COL12A1, RMND5B, SPINK1, GRN, GIT1, SF3A2, R3HCC1L, PDP2, MRPL10,
R3HDM1, METRNL, SLC43A3, SYCP2, NFIA, LETMD1, RBM25, RND3, GTPBP2, DIO2, SCARA5, RACGAP1, SCRIB, BGLAP, FAT1, TMEM256, MATR3, PPP1R14B, SERPINH1, XRN1, TSC2, ARHGAP45, DCLRE1A, INPP5K, JPT1,
RPL31, CCAR2, SCN1B, PLCB3, MICAL1, COPB2, RABEP1, R3HDM2, SIN3A, NEK1, LRCH3, PAICS, CD320, ZNF641, AKTIP, CCDC68, ZNF324B, SREBF2, NSD2, ADGRE2, NUSAP1, SAMD11, NIPSNAP3A, TAF10, FBXO9,
SUN1, PRUNE1, RPL15, COX7A2, TMEM91, SNRPD2, CAMK2G, ACLY, ATP5F1D, ZNF182, SMC2, RB1CC1, PXYLP1, CCDC85C, SMARCA4, HLTF, BBS2, NDUFB9, IFI27L2, KIF1B, TOP2B, COG4, EIF2B5, PRXL2A, OAS2,
TIMM50, TRA2A, PDE8A, SYTL4, ZNF219, PPP2CB, TBC1D2, TVP23B, FMNL3, GTF2I, UTP15, UCHL3, CCDC90B, PCCB, MAP3K7, SLC35F6, CYTH3, TMEM62, TOM1, TOMM5, FBXL5, AIMP2, MYCBP2, SMAP2, ZNF2,
TPT1, AFAP1L2, RPL28, IARS1, STUB1, STK25, CHMP2B, PMS1, MTO1, LAMTOR2, ARHGEF1, DDRGK1, KTN1, CPNE3, RAP1B, HDLBP, DDAH1, SLC22A5, KIF20A, COTL1, DDX47, REPIN1, LIMCH1, CDT1, PHOSPHO2,
FKBP1C, ARSA, PCYT2, AKT1, FAM193B, GON4L, ZFAT

Gene list: PMC6484770-41388 2018 602 MOESM5 ESM.xlsx-down P53 Vs con-Unnamed 1
Study: PMC6484770
